# resistance to chemicals: normal (1,4-dithiothreitol)

Organism: Candida albicans SC5314
Source: Candida Genome Database phenotype annotations

Genes whose perturbation gives this phenotype (3):
- DOA10: null, homozygous diploid, classical genetics PMID:37645016
- HRD1: null, homozygous diploid, classical genetics PMID:37645016
- UBC7: null, homozygous diploid, classical genetics PMID:37645016

Parent terms: is a resistance to chemicals: normal
